Gene set: AHR-22903824-MCF7-HUMAN
Species: Homo sapiens
Database: Harmonizome dataset ChEA Transcription Factor Binding Site Profiles
Study: PMID:22903824
Set type: transcription factor binding site profile
Association: gene-transcription factor binding site profile associations from low-throughput or high-throughput transcription factor functional studies
Measurement: association by data aggregation

Genes (666):
A4GALT ABCA4 ABCC4 ABHD12B ABHD17C ABHD2 ABLIM3 ACKR3 ACOXL ADAM12 ADAMTS9 ADAMTSL3 ADD2 ADGRF1 ADGRG7 ADGRL2 ADK AGR3 AHDC1 ALDH1A3 ALDH1L1 ALDH3B2 ALS2CL AMN1 ANKRD13C
ANKRD29 ANO1 ANO4 AOPEP AP4E1 APBB2 AREG ARHGAP21 ARHGAP24 ARHGEF10 ARID2 ARL4C ARL5B ASAP1 ASB7 ASCC2 ATP1B1 ATP4B ATP8A2 ATP8B4 ATP9A ATXN1 ATXN7L1 AUTS2 AXDND1
BARX1 BASP1 BCAS3 BCL2 BCL6 BCOR BCORL1 BEND5 BLTP3A BMF BMPR2 BMS1P18 BOD1 BPIFA4P BRD7 BRWD1 BZW2 C1QTNF9B C5orf22 C6orf132 C6orf141 C8orf34 CABLES1 CACNA1D CALM2
CALR3 CBX5 CCDC170 CCDC74A CCNB1IP1 CCND1 CCNJL CCR7 CD180 CD7 CD99L2 CDH12 CDH4 CDH6 CDK15 CDKAL1 CDKL4 CDKN2B-AS1 CDX2 CDYL2 CEACAM6 CELSR1 CEMIP CEMIP2 CEP112
CFAP418 CHD2 CHN2 CHST11 CHURC1 CIBAR2 CITED2 CLEC14A CLMN CNBD1 CNTNAP4 COL18A1 COL26A1 COQ4 COTL1 COX6C CPEB4 CPXM2 CRB2 CRISPLD2 CSNK1G3 CST5 CT62 CTNNA1 CTPS2
CUX1 CWH43 CYP1A1 CYP1A2 CYP1B1 CYP4F29P DAB2 DCAF7 DDIT4 DEGS1 DEPTOR DHCR7 DHRS2 DICER1 DIRC3 DISC1 DLG2 DLL1 DNAH5 DNAJB6 DNAJB9 DNAJC1 DNM3 DNMBP DNMT3L
DNPEP DPY19L1 DRD1 DSCAM DST DYNC1LI1 E2F6 EBF1 EDC3 EDIL3 EDN1 EEIG1 EEIG2 EFEMP1 EFNA5 EFR3B EGFR EHD4 ELF3 ELF4 EML6 ENPP1 ENTPD3 EPHA4 ERC2
ERCC6 ESR1 EVL EYA2 EYS F8A1 FAM120B FAM151B FAM153CP FAM174B FAM178B FANCC FAT2 FAXDC2 FBLN2 FBP1 FBXO21 FBXO31 FBXW7 FBXW8 FER1L6 FGD2 FGD5 FGF3 FGFR2
FHIT FIGN FLVCR2 FN1 FNDC3B FOS FOSL2 FOXN3 FOXN4 FOXP1 FREM2 FRMD4A FRMD5 FSCB FSIP1 FTO FXR1 GAPVD1 GDF15 GLDN GLG1 GNA14 GPAT3 GPATCH2 GPC6
GPR45 GPX3 GRB14 GRHL1 GRHL2 GRIA2 GRIK2 GRM4 GSE1 GSTM3 GSTP1 GULP1 HAAO HCRTR2 HDAC5 HDGFL3 HEBP1 HECW2 HES1 HEY1 HEY2 HLCS HS6ST3 HSF2BP ICOSLG
ID4 IGF1R IGFBP5 IGSF3 IKZF3 IL1R2 IL1RAPL2 IL6 IL6R IMMP2L INHBB INPP5F INSIG1 IQCH IQCJ IRF2BPL ITGB6 ITPK1 JARID2 JDP2 JMY KATNIP KCNB2 KCNC2 KCNF1
KCNJ6 KCNK2 KCNU1 KCNV1 KCTD8 KIAA1549 KIF5C KLF12 KLF4 KLHDC4 KNTC1 KRR1 KRT18 KRT31 KRT5 KRT81 KSR1 LCOR LDLRAD1 LEF1 LEO1 LEPR LGR4 LHFPL2 LIMA1
LIN7A LINC00589 LINC01550 LMO7 LRATD2 LRFN5 LRIG3 LRP1B LRP5 LRRC4C LRRC69 LSM3 LYPD6B LYZL1 LYZL2 MACROD2 MAGEB2 MAP10 MAP3K7 MAPKAP1 MB MB21D2 MBP MCEE MCHR1
MCHR2 MDM4 MEAK7 MED13L MEF2A MEIS1 METAP1D MFSD1 MFSD6 MIAT MID1IP1 MIR135A2 MIR146A MIR181A1 MIR21 MIR548A3 MIR802 MKX MLPH MPDZ MPHOSPH6 MREG MRPS22 MRPS28 MRPS9
MS4A7 MSI2 MSX2 MYL10 MYO16 MYO18B MYO3B MYOF N4BP3 NAALADL2 NAIF1 NALF1 NAXD NBEA NBPF1 NCCRP1 NCKAP5 NCOA2 NCOA3 NECAB1 NEDD9 NFE2L1 NFE2L2 NFX1 NHSL1
NNT NOVA1 NPBWR2 NPEPPS NR2F2 NR3C1 NR4A2 NRCAM NRIP1 NRP1 NRSN1 NSUN6 NTN4 NUDT7 NUP35 NYAP2 OBSL1 ODC1 OGDH ONECUT1 OR13H1 OR4H12P OR4Q3 OR8S1 OSCP1
OSR1 OTULINL P2RY2 P2RY6 P3H4 PA2G4P4 PABPC3 PADI1 PAK2 PARD6B PARP4 PAX5 PCBP3 PCLO PDE8B PDXK PDZRN3 PEDS1 PERP PGS1 PHACTR1 PHF14 PHLDA1 PIEZO2 PIK3C2B
PIK3R1 PISD PITPNC1 PITPNM2 PLA2G6 PLAAT2 PLEC PLEK2 PLEKHA7 PLEKHF1 PLPP7 PNPLA7 POLR3GL POU2F3 POU3F4 PPARG PPP1R2 PRDM1 PRDM15 PRELID2 PREX1 PRKAG2 PRKCH PROK2 PRPS1
PRRC2B PSG6 PSPC1 PTGDR PTPN1 PTPN21 PTPRJ PTPRN2 PVT1 PXDNL PYGL RAB10 RAB4A RAB5C RAB9BP1 RAD23B RAI14 RAPGEF1 RARA RARRES1 RASGRF2 RASSF8 RBM5 RBPJ RCC2
RECQL5 RERG RFC3 RFLNA RFX8 RIN2 RIPOR2 RIPOR3 RMI2 RND3 RNF182 RNGTT ROBO1 RPL3 RPRM RPTOR RRS1 RUNX1 RUNX2 S100A4 SAMD12 SBK2 SEC61B SEMA3B SEMA3C
SEMA3F SGPP1 SH2D4B SH3RF2 SHC4 SHH SHISA7 SHROOM3 SI SIDT1 SIPA1L2 SIPA1L3 SLC16A14 SLC16A7 SLC17A5 SLC1A2 SLC1A3 SLC1A7 SLC25A17 SLC27A2 SLC30A1 SLC38A2 SLC39A11 SLC3A1 SLC44A1
SLC44A2 SLC4A3 SLC5A6 SLC7A5 SLC9A7 SLCO2A1 SLCO4C1 SMAD6 SNAR-E SNTG1 SNX12 SNX25 SNX29 SOCS2 SOD3 SORL1 SOS1 SOX2-OT SPAG16 SPAG17 SPATS2L SPDEF SPG7 SPIDR SPIRE1
SPIRE2 SPMIP3 SPRING1 SPTBN1 SPTSSB SRGAP1 SRPK2 SRSF6 SSBP2 SSTR1 SSTR4 ST3GAL1 ST8SIA4 STARD13 STAU2 STC2 STPG1 STRIP2 SUGCT SUGT1P1 SULF2 SUMO1P1 SUPT16H SUPT3H SUSD1
SV2B SYK SYNJ2 SYPL1 SYT10 SYT12 TAMM41 TAOK1 TAX1BP1 TBC1D22A TBC1D8 TCEANC TCF25 TCF7L2 TEAD1 TEKT5 TENM2 TENM4 TES TESK2 TFAP2A TFAP2C TFF1 TGFBI THADA
THRB TLE1 TLE3 TLN2 TMEM120B TMEM123 TMEM150C TMEM161B TMEM165 TMEM45B TMEM97 TMTC2 TNP1 TNS1 TNS3 TPCN1 TPRG1 TRAFD1 TRAM1 TRIM55 TRIO TRIQK TRPS1 TSHZ2 TSKU
TSNARE1 TTC23L TTC3 TTC39A TTC39B TTLL7 TUFT1 TXN2 TXNRD1 UACA UBC UBE2G2 UMODL1 USP24 USP3 VAC14 VIPR1 VMP1 VPS13D VSTM2A WASL WDFY2 WDFY4 WDSUB1 WFDC1
WFDC10B WIPF1 WIZ WLS WNT9A XIAP YEATS2 YPEL2 ZBTB38 ZCCHC8 ZKSCAN1 ZNF302 ZNF608 ZNF662 ZNRF1 ZWINT
